Organism: Homo sapiens
Source: ChEA3 tissue library, lymphatic
Content: genes co-expressed with the factor in samples of this tissue

Co-expressed genes (300):
TSC1 ZNF623 NUDT13 ZNF587 UBR5 GABPB2 DCAF16 ZNF426 TCF20 MCUR1 UBN2 VIRMA KDM3B ZNF431 STRBP ZNF510 ZBTB5 ZSCAN30 POU2F1 STK33 MTMR4 ADNP AP1G1 ZSCAN29 ZNF397
METTL2B PCDHGB3 SEC61A2 ZBTB37 NRDE2 DPY19L3 ZNF814 SUDS3 ZNF766 ZFP62 PTCD2 TAS2R4 AVL9 SNRNP48 GON4L ZNF616 SIPA1L3 ARHGEF34P PWWP2A BAZ1B XPNPEP3 ELK4 TNKS TRRAP LIG3
ZNF789 ZNF264 ZNF12 ZNF667 MED13 CDK5RAP2 ZNF549 WDR20 AGO1 DMXL1 NIPBL LARP4B ANKRD17 ZNF253 CAMSAP1 HLCS KMT5B TBC1D32 RNF169 MED1 KHDC4 ZNF84 ACVR2B CAND1 ERCC6
PRRC2B UBXN7 NSD1 NEU3 ZNF70 ZC3H11A CBX5 MLH3 TNRC6A UNC80 PUM1 WNK3 MTCL2 MARF1 RIC3 NDUFS1 KIAA1549 PIP5KL1 CDK19 KCNH1 KLHL24 BNIPL CHD7 CELF1 NAPEPLD
SDHAP3 GRID2IP UTS2B BLOC1S6 GSK3B CEP104 KLHL36 CARF RSPH3 GTF3C4 CEP295 BOD1L1 ANKLE2 CNNM4 CIPC RLIM MTR ZXDC GVQW1 TBC1D8B FLVCR1 EXOSC6 KDM5A GPC2 BRWD3
FSIP2 MTPAP ZNF382 RPGRIP1L ARFGEF1 ICE2 TUT4 OSBPL2 DNAJC10 CHRNA6 AHCTF1 TPR CLPX KDM4B ZNF836 SPATA31G1 ZNF627 OTUD3 TRIM66 MAP3K2 ZNF621 SPTBN2 TP53TG5 MSI2 AVIL
PCM1 SLC35E2B PMS2 DDX17 PURB RBM33 ZNF658 TMEM45A POLI ZBTB41 MGA SART3 RP11-74M13.4 ZFP14 PMS2CL TMEM182 RALGPS1 CLBA1 VPS53 NAA25 USP34 ATXN7L1 ZNF507 ZDHHC23 TMEM192
RNF41 ANKRD11 ZNF418 DDX55 ANKRD61 ASTN2 STAM2 HTN1 CCDC14 C3orf62 SNRNP200 ZNF260 WDR88 ZNF552 FAM227A SETBP1 MIPOL1 ICE1 TENM4 GPD2 SMCR8 PMCHL2 TPM3P9 RFX3 PCDHGB2
SETD5 PALS2 SRRM2 FMR1 SF3B3 FBXO22 DOP1B FHIP1A ZNF257 MEX3C CEP97 OR56B1 ZNF850 C1orf210 TCEANC2 SECISBP2L BPTF STAG3L5P MARVELD3 PRRC2C KDM3A SEL1L3 ZNF791 GMEB1 ZNF780B
ZNF441 ZNF678 ZBTB18 PCNT GNL2 CCDC30 SRRM5 ORC4 SNX25 TAS2R3 ZNF709 FAABTP ASH1L PLXNA3 ZNF226 OR6L2P DHTKD1 SMG1 LCLAT1 ZNF599 JADE3 FKTN SACK1F MYO18A KLHDC8A
HNRNPH1P1 LRRC8E RPAP2 TTC3 APOBEC2 RBAK SP1 DDX18 ZNF263 SETD4 SLC38A1 FAM20B CCDC125 MDN1 RALGAPB CNKSR2 POM121 VHL BBX RANBP2 NUP155 DDX6 CFAP54 USP7 PDE7A
ZNF329 KIF21A MYO3A KLHL11 SP3 MED9 MGAT5 CHD8 PIK3C3 PRP4K WDR3 SMU1 ZNF772 PLEKHG2 ZNF587B FAM228B SF3B1 ZDBF2 UBAP1L PURA ARL10 ZNF736 TNR DIDO1 SBK1

Transcription factor: ZKSCAN1 (zinc finger with KRAB and SCAN domains 1)
